Rho-dependent protein serine/threonine kinase activity (GO:0072518)
Mus musculus, miEAA, GO Annotations indirect mature

microRNAs (10):
- mmu-let-7b-5p
- mmu-miR-136-5p
- mmu-miR-148a-3p
- mmu-miR-324-3p
- mmu-miR-3473c
- mmu-miR-466i-3p
- mmu-miR-494-3p
- mmu-miR-511-3p
- mmu-miR-582-5p
- mmu-miR-669f-3p
